# protein autoubiquitination

Organism: Xenopus tropicalis
Source: Gene Ontology annotations
Aspect: biological process
Evidence codes: IBA biological aspect of ancestor; ISS sequence or structural similarity

The ubiquitination by a protein of one or more of its own amino acid residues, or residues on an identical protein. Ubiquitination occurs on the lysine residue by formation of an isopeptide crosslink.

Genes annotated directly (4):
- rnf146 (ring finger protein 146): acts upstream of or within, ISS
- sh3rf1 (SH3 domain containing ring finger 1): acts upstream of or within, ISS
- trim37 (tripartite motif containing 37): involved in, IBA
- ube3d (ubiquitin protein ligase E3D): involved in, IBA

Identifier: GO:0051865
Synonyms: protein auto-ubiquitination; protein auto-ubiquitinylation; protein autoubiquitinylation; protein self-ubiquitination; protein self-ubiquitinylation
Parent terms: is a protein ubiquitination
